# REACTOME_O_LINKED_GLYCOSYLATION

Organism: Mus musculus
Source: MSigDB 2026.2.Mm, Reactome pathways

O-linked glycosylation

Members (119):
A4gnt, Adamts1, Adamts10, Adamts12, Adamts13, Adamts14, Adamts15, Adamts16, Adamts17, Adamts18, Adamts19, Adamts2, Adamts20, Adamts3, Adamts4, Adamts5, Adamts6, Adamts7, Adamts8, Adamts9, Adamtsl1, Adamtsl2, Adamtsl3, Adamtsl4, Adamtsl5,
B3galnt2, B3glct, B3gnt2, B3gnt3, B3gnt4, B3gnt5, B3gnt6, B3gnt7, B3gnt8, B3gnt9, B3gntl1, B4galt5, B4galt6, B4gat1, C1galt1, C1galt1c1, Cfp, Chst10, Chst4, Crppa, Dag1, Emid1, Fkrp, Fktn, Galnt1,
Galnt10, Galnt11, Galnt12, Galnt13, Galnt14, Galnt15, Galnt16, Galnt17, Galnt18, Galnt2, Galnt3, Galnt4, Galnt5, Galnt6, Galnt7, Galnt9, Galntl5, Galntl6, Gcnt1, Gcnt3, Gcnt4, Gcnt7, Large1, Large2, Mgat5b,
Mmrn1, Mmrn2, Muc1, Muc13, Muc15, Muc16, Muc17, Muc19, Muc20, Muc4, Muc5ac, Muc5b, Muc6, Pofut2, Pofut3, Pofut4, Pomgnt1, Pomgnt2, Pomk, Pomt1, Pomt2, Rxylt1, Sbspon, Sema5a, Sema5b,
Slc35a1, Slc35a4, Spon1, Spon2, Sspo, St3gal1, St3gal2, St3gal3, St3gal4, St6gal1, St6galnac2, St6galnac3, St6galnac4, Thbs1, Thbs2, Thsd1, Thsd4, Thsd7a, Thsd7b

Exact source: R-MMU-5173105
